Organism: Homo sapiens
Source: Harmonizome dataset GeneRIF Biological Term Annotations
Set type: biological term
Association: gene-biological term associations from literature-supported statements describing functions of genes
Measurement: association by literature curation

Genes (88):
TARDBP, COMT, DRD4, ACE, BRAF, ERCC1, AGTR1, CNNM2, PKM, HNRNPA2B1, ANXA1, F3, F5, SKP2, MMP7, IL16, HIF1A, MC1R, PGAM1, BRCA2, SCN5A, GRN, MTHFR, MYC, HLA-C,
HTR2A, SLC29A3, ATM, WT1, KRAS, TPH2, CXCL12, ALDOC, VEGFA, SERPINE1, IL2RA, CCND3, SLC28A1, ATP2A1, BECN1, VNN2, ERBB2, SLC17A6, STXBP1, EFNA4, PRODH, TNFRSF14, ADRA2B, PMEL, GFAP,
CA2, NPPB, PTF1A, ABCB1, BCL2, HGF, PCDH11Y, GJD2, CYLD, IL6, PCDH11X, HSPA8, DNMT3A, KLF4, PRSS1, CA9, HLA-B, AKAP12, HRAS, TP63, APOE, FSCN1, TP53, FOXP2, MAPK1,
CHN1, CXCL8, STAT3, CTLA4, IDH1, STON2, RUNX1, MS4A1, APOA5, KLK6, TAL1, FLT3, SLC6A4

Gene list: inferior
